HMGN3
Homo sapiens, Harmonizome dataset Pathway Commons Protein-Protein Interactions

high mobility group nucleosomal binding domain 3. Thyroid hormone receptors are hormone-dependent transcription factors that regulate expression of a variety of specific target genes. The protein encoded by this gene binds thyroid hormone receptor beta, but only in the presence of thyroid hormone. The encoded protein, a member of the HMGN protein family, is thought to reduce the compactness of the chromatin fiber in nucleosomes, thereby enhancing transcription from chromatin templates. Alternatively spliced transcript variants encoding different isoforms have been found for this gene. [provided by RefSeq, Jan 2011] (NCBI Entrez Gene Database, 9324)

Link: http://www.ncbi.nlm.nih.gov/gene/9324
Set type: interacting protein
Association: protein-protein associations from low-throughput or high-throughput protein-protein interaction data
Measurement: association by data aggregation

Genes (100):
AMMECR1L, ANAPC15, ASXL1, AURKA, C1orf35, C8orf33, CALU, CCDC28A, CCNB3, CCNG1, CLIP4, CNOT8, CSNK2A2, CTTN, CYREN, DDX55, DENND6B, DEXI, DNAJC8, DRAP1, DUX3, DYNC1I1, EBAG9, EHHADH, EIF1AY,
ELOF1, EPB41L4A, FGF12, FOS, GARIN6, GCC1, GLIPR2, GRB2, HMGB2, HRAS, HYCC2, IFRD2, INTS3, IPPK, KANSL2, KDM4D, KLF3, MAP2, MAPKAPK3, MAPKAPK5, MSL3, NCBP3, NOC2L, NOL7, NOP16,
NOPCHAP1, NR4A1, OTUD6B, PCLO, PDAP1, PIN4, POLB, PPARG, PPP2R3B, PRR15, PSMD4, RABEPK, RAD51AP1, RPL22, RPL23A, RPL29, RPL30, RPL39L, RPS28, SART3, SERTAD1, SLAIN2, SMAD2, SPACA9, SPANXN4,
SPC24, SPRR4, SRP19, SRPK1, SRPK2, SRSF5, SRSF9, SUPT16H, TBC1D22B, TERF1, TERF2, TERF2IP, THRB, TMA7, TMEM252, TRIM44, TTLL7, UBC, UBD, UBE2S, VCY, VDR, VRK1, WDR5, ZNF239
